Structure: latero-nasal process mesenchyme
Species: Mus musculus
Database: Alliance of Genome Resources curated wild-type expression
Identifier: EMAPA:16807
Parent terms: part of latero-nasal process; part of nasal process mesenchyme
Aspect: anatomical structure

Genes expressed here (33):
- Alx1 (ALX homeobox 1): (TS18, RNA in situ) PMID:11520673; (TS17, RNA in situ) PMID:11520673
- Alx3 (aristaless-like homeobox 3): (TS18, RNA in situ) PMID:11520673; (TS17, RNA in situ) PMID:11520673
- Alx4 (aristaless-like homeobox 4): (TS18, RNA in situ) PMID:11520673; (TS17, RNA in situ) PMID:11520673
- Bmp4 (bone morphogenetic protein 4): (TS19, RNA in situ) PMID:12694205
- Dach1 (dachshund family transcription factor 1): (TS17, immunohistochemistry) PMID:16024294
- Dkk1 (dickkopf WNT signaling pathway inhibitor 1): (TS16, RNA in situ) PMID:15615879; (TS18, RNA in situ) PMID:15615879
- Dusp6 (dual specificity phosphatase 6): (TS17, RNA in situ) PMID:11960712
- Erbb4 (erb-b2 receptor tyrosine kinase 4): (TS19, immunohistochemistry) PMID:9563567; (TS20, immunohistochemistry) PMID:9563567
- Eya1 (EYA transcriptional coactivator and phosphatase 1): (TS17, immunohistochemistry) PMID:16024294
- Fgfr1 (fibroblast growth factor receptor 1): (TS20, RNA in situ) PMID:1321062
- Flnb (filamin, beta): (TS19, RNA in situ) PMID:33013468
- Gata3 (GATA binding protein 3): (TS18, RNA in situ) PMID:34272563
- Gata6 (GATA binding protein 6): (TS20, immunohistochemistry) PMID:14516673
- Lef1 (lymphoid enhancer binding factor 1): (TS19, RNA in situ) PMID:8223271
- Mid1 (midline 1): (TS17, RNA in situ) PMID:26788540
- Mid2 (midline 2): (TS17, RNA in situ) PMID:26788540
- Mir376c (microRNA 376c): (TS20, RNA in situ) PMID:27471470
- Mki67 (antigen identified by monoclonal antibody Ki 67): (TS17, immunohistochemistry) PMID:32253237
- Msx1 (msh homeobox 1): (TS18, RNA in situ) PMID:1680043; (TS18, RNA in situ) PMID:9106164; 2 more
- Msx2 (msh homeobox 2): (TS18, RNA in situ) PMID:1358591
- Pax3 (paired box 3): (TS17, RNA in situ) PMID:41253813; (TS19, RNA in situ) PMID:41253813
- Pax7 (paired box 7): (TS16, RNA in situ) PMID:41253813; (TS17, RNA in situ) PMID:12435361; 1 more
- Prrx1 (paired related homeobox 1): (TS17, RNA in situ) PMID:11520673
- Prrx2 (paired related homeobox 2): (TS17, RNA in situ) PMID:11520673
- Ranbp1 (RAN binding protein 1): (TS17, RNA in situ) PMID:11804793
- Rarg (retinoic acid receptor, gamma): (TS17, RNA in situ) PMID:2161730; (TS20, RNA in situ) PMID:2161730
- Rdh10 (retinol dehydrogenase 10 (all-trans)): (TS20, RNA in situ) PMID:18399539; (TS20, RNA in situ) PMID:17849458
- Six1 (sine oculis-related homeobox 1): (TS19, RNA in situ) PMID:17880938; (TS20, RNA in situ) PMID:17880938
- Tbx22 (T-box 22): (TS17, RNA in situ) PMID:20845426
- Tcf7 (transcription factor 7, T cell specific): (TS19, RNA in situ) PMID:8223271
- Tfap2a (transcription factor AP-2, alpha): (TS17, RNA in situ) PMID:17984226
- Tfap2b (transcription factor AP-2 beta): (TS17, RNA in situ) PMID:41253813
- Tmem26 (transmembrane protein 26): (TS19, RNA in situ) PMID:21980401
